MAPRE3 (Homo sapiens): relations recorded in curated interaction databases

MAPRE3 interacts with ABLIM1 (BioGRID) [PMID 34079125]; AKAP9 (BioGRID) [PMID 34079125]; ANKRD1 (IntAct/BioGRID) [PMID 32296183]; APC (BioGRID) [PMID 34079125]; APC2 (BIND/IntAct/HPRD) [PMID 10644998]; APPL2 (IntAct/BioGRID) [PMID 25814554]; ARHGAP21 (BioGRID) [PMID 34079125]; ARHGEF2 (BioGRID) [PMID 34079125]; AURKA (BioGRID) [PMID 19696028]; AURKB (BioGRID) [PMID 19696028]; BCR (BioGRID) [PMID 34079125]; BTBD8 (BioGRID) [PMID 34079125]; C20orf202 (IntAct/BioGRID) [PMID 32296183]; C6orf132 (BioGRID) [PMID 34079125]; CALR (BioGRID) [PMID 26344197]; CAMSAP1 (BioGRID) [PMID 34079125]; CAMSAP2 (BioGRID) [PMID 34079125]; CAMSAP3 (BioGRID) [PMID 34079125]; CBL (BioGRID) [PMID 34079125]; CCDC66 (BioGRID) [PMID 34079125]; CCDC88A (BioGRID) [PMID 34079125]; CCP110 (BioGRID) [PMID 34079125]; CCSER1 (IntAct/BioGRID) [PMID 32296183]; CCSER2 (BioGRID) [PMID 34079125]; CDC27 (BioGRID) [PMID 34079125].
MAPRE3 interacts with CDK5RAP2 (IntAct/BioGRID) [PMID 34079125, 35709258]; CENPC (BioGRID) [PMID 34079125]; CENPF (BioGRID) [PMID 34079125]; CENPJ (BioGRID) [PMID 34079125]; CEP104 (BioGRID) [PMID 34079125]; CEP131 (BioGRID) [PMID 34079125]; CEP162 (BioGRID) [PMID 34079125]; CEP170 (BioGRID) [PMID 34079125]; CEP170B (BioGRID) [PMID 34079125]; CEP350 (BioGRID) [PMID 34079125]; CEP43 (BioGRID) [PMID 34079125]; CEP44 (BioGRID) [PMID 34079125]; CEP55 (BioGRID) [PMID 34079125]; CFAP97 (BioGRID) [PMID 34079125]; CHRDL2 (IntAct/BioGRID) [PMID 32296183]; CKAP2 (BioGRID) [PMID 34079125]; CKAP2L (BioGRID) [PMID 34079125]; CKAP5 (BioGRID) [PMID 26344197, 34079125]; CLASP1 (BIND/BioGRID/HPRD) [PMID 15631994, 34079125]; CLASP2 (BioGRID) [PMID 34079125]; CLIP1 (IntAct/DIP/BioGRID) [PMID 17563362, 34079125]; COBL (BioGRID) [PMID 34079125]; CRTAC1 (IntAct/BioGRID) [PMID 32296183]; CTTNBP2 (BioGRID) [PMID 34079125]; CUL4A (BioGRID) [PMID 34079125].
MAPRE3 interacts with DBN1 (IntAct) [PMID 22275434]; DCDC2 (BioGRID) [PMID 34079125]; DCLK1 (BioGRID) [PMID 34079125]; DCTN1 (IntAct/BioGRID) [PMID 26638075, 34079125]; DCTN2 (IntAct/BioGRID) [PMID 27107012]; DDIT4L (IntAct/BioGRID) [PMID 32296183]; DDX20 (BioGRID) [PMID 34079125]; DGUOK (IntAct/BioGRID) [PMID 28514442, 33961781]; DIAPH3 (BioGRID) [PMID 34079125]; DIP2B (BioGRID) [PMID 34079125]; DLG5 (BioGRID) [PMID 34079125]; DLGAP5 (BioGRID) [PMID 34079125]; DNMBP (BioGRID) [PMID 34079125]; DOCK4 (BioGRID) [PMID 34079125]; DOK4 (IntAct/BioGRID) [PMID 25814554]; DST (BioGRID) [PMID 34079125]; DVL1 (BioGRID) [PMID 34079125]; EIF4E2 (IntAct/BioGRID) [PMID 25416956]; EML4 (BioGRID) [PMID 34079125]; EXOC4 (BioGRID) [PMID 34079125]; FAM161A (BioGRID) [PMID 34079125]; FAM161B (IntAct/BioGRID) [PMID 32296183]; FAM83B (BioGRID) [PMID 34079125]; FCHO1 (BioGRID) [PMID 33961781]; FILIP1 (BioGRID) [PMID 34079125].
MAPRE3 interacts with FMR1 (IntAct) [PMID 31413325]; FOXD4L1 (IntAct/BioGRID) [PMID 32296183]; FOXD4L4 (IntAct/BioGRID) [PMID 32296183]; FXR2 (BioGRID) [PMID 30217970]; GAS2L1 (IntAct/BioGRID) [PMID 26186194, 28514442, 33961781]; GAS2L2 (IntAct/BioGRID) [PMID 32296183, 33961781]; GAS2L3 (BioGRID) [PMID 34079125]; GEN1 (BioGRID) [PMID 34079125]; GOLGA2 (BioGRID) [PMID 34079125]; GPM6A (BioGRID) [PMID 33961781]; GTF2F2 (IntAct/BioGRID) [PMID 32296183]; GTSE1 (BioGRID) [PMID 30217970, 34079125]; HAUS7 (BioGRID) [PMID 34079125]; HAUS8 (BioGRID) [PMID 34079125]; HAX1 (IntAct/BioGRID) [PMID 28514442, 33961781]; HMMR (BioGRID) [PMID 34079125]; HROB (IntAct/BioGRID) [PMID 32296183]; IARS2 (BioGRID) [PMID 34079125]; IBTK (BioGRID) [PMID 34079125]; IFT74 (BioGRID) [PMID 34079125]; IKZF1 (IntAct/BioGRID) [PMID 32296183]; JUN (IntAct/BioGRID) [PMID 20195357]; KIAA1217 (BioGRID) [PMID 34079125]; KIAA1671 (BioGRID) [PMID 34079125]; KIF11 (BioGRID) [PMID 34079125].
MAPRE3 interacts with KIF14 (BioGRID) [PMID 34079125]; KIF15 (BioGRID) [PMID 34079125]; KIF18B (IntAct/BioGRID) [PMID 27173435]; KIF19 (BioGRID) [PMID 30217970]; KIF1B (BioGRID) [PMID 34079125]; KIF1C (BioGRID) [PMID 34079125]; KIF21A (BioGRID) [PMID 34079125]; KIF24 (BioGRID) [PMID 34079125]; KIF2A (BioGRID) [PMID 34079125]; KIF2C (IntAct/BioGRID) [PMID 27173435, 34079125]; KIF7 (BioGRID) [PMID 34079125]; KLHDC7B (IntAct/BioGRID) [PMID 32296183]; KNSTRN (IntAct/BioGRID) [PMID 32296183, 34079125]; LAP3 (IntAct/BioGRID) [PMID 32296183]; LARP4B (BioGRID) [PMID 34079125]; LHX4 (IntAct/BioGRID) [PMID 32296183]; LMO2 (IntAct/BioGRID/HPRD) [PMID 16189514, 21516116, 25416956, 32296183]; LMO7 (BioGRID) [PMID 34079125]; LUZP1 (BioGRID) [PMID 34079125]; MACF1 (BioGRID) [PMID 34079125]; MACO1 (BioGRID) [PMID 34079125]; MAP1A (BioGRID) [PMID 34079125]; MAP1S (BioGRID) [PMID 34079125]; MAP2 (BioGRID) [PMID 34079125]; MAP4 (BioGRID) [PMID 34079125].
MAPRE3 interacts with MAP4K4 (BioGRID) [PMID 34079125]; MAP7 (BioGRID) [PMID 34079125]; MAP7D1 (BioGRID) [PMID 34079125]; MAP7D2 (BioGRID) [PMID 34079125]; MAP7D3 (BioGRID) [PMID 34079125]; MAP9 (BioGRID) [PMID 34079125]; MAPRE1 (IntAct/BioGRID) [PMID 23001180, 25416956, 26186194, 26264872, 27107012, 27173435 and 10 more]; MAPRE2 (IntAct/BioGRID/HPRD) [PMID 16189514, 30217970, 30886144, 31515488, 32296183, 33961781 and 1 more]; MAPT (IntAct/BioGRID) [PMID 30668577, 34079125, 35063084]; MARCHF7 (IntAct/BioGRID) [PMID 32296183]; MARF1 (BioGRID) [PMID 34079125]; MARK2 (BioGRID) [PMID 34079125]; MARK3 (BioGRID) [PMID 29089450]; MAST4 (BioGRID) [PMID 34079125]; MCM10 (BioGRID) [PMID 34079125]; MEOX2 (BioGRID) [PMID 32296183]; MINK1 (BioGRID) [PMID 34079125]; MRPL12 (IntAct/BioGRID) [PMID 32296183]; MTCL2 (BioGRID) [PMID 34079125]; MTUS1 (BioGRID) [PMID 34079125]; MYO9B (BioGRID) [PMID 34079125]; NAV1 (BioGRID) [PMID 34079125]; NAV2 (BioGRID) [PMID 34079125]; NCKAP5 (BioGRID) [PMID 34079125]; NCKAP5L (BioGRID) [PMID 34079125].
MAPRE3 interacts with NDC80 (BioGRID) [PMID 34079125]; NEDD1 (BioGRID) [PMID 34079125]; NEK1 (BioGRID) [PMID 34079125]; NEK4 (BioGRID) [PMID 34079125]; NUFIP1 (IntAct/BioGRID) [PMID 28514442, 33961781]; PATL1 (BioGRID) [PMID 34079125]; PCNT (BioGRID) [PMID 34079125]; PDE4DIP (IntAct/BioGRID) [PMID 28514442, 32296183, 33961781]; PICK1 (IntAct/BioGRID) [PMID 32296183]; PIK3R4 (BioGRID) [PMID 34079125]; PLEKHA5 (BioGRID) [PMID 34079125]; PLK1 (BioGRID) [PMID 34079125]; POU4F1 (IntAct/BioGRID) [PMID 32296183]; PPP1R13L (BioGRID) [PMID 29743530]; PROSER2 (BioGRID) [PMID 34079125]; PRRC2A (BioGRID) [PMID 34079125]; PSMA1 (IntAct/BioGRID) [PMID 21516116, 25416956]; PSMB1 (IntAct/BioGRID) [PMID 25416956]; PSRC1 (IntAct/BioGRID) [PMID 32296183, 34079125]; PTGES3 (BioGRID) [PMID 26344197]; RAB1A (IntAct/HPRD) [PMID 16169070]; RASSF8 (BioGRID) [PMID 34079125]; REL (IntAct/BioGRID) [PMID 32296183]; ROCK2 (BioGRID) [PMID 34079125]; RPAP2 (BioGRID) [PMID 34079125].
MAPRE3 interacts with SDCBP (IntAct/BioGRID) [PMID 25416956, 32296183]; SECISBP2 (BioGRID) [PMID 34079125]; SENP2 (BioGRID) [PMID 34079125]; SF3B1 (BioGRID) [PMID 35831314]; SH3D19 (BioGRID) [PMID 34079125]; SH3PXD2B (BioGRID) [PMID 34079125]; SIAH1 (IntAct/BioGRID) [PMID 19696028, 32296183]; SIPA1L3 (BioGRID) [PMID 34079125]; SKA3 (BioGRID) [PMID 34079125]; SLAIN1 (BioGRID) [PMID 30217970, 34079125]; SLAIN2 (BioGRID) [PMID 34079125]; SLC25A10 (BIND) [PMID 15117959]; SPAG5 (BioGRID) [PMID 34079125]; SPDYE2 (BioGRID) [PMID 32296183]; SPDYE2B (BioGRID) [PMID 32296183]; SPDYE6 (IntAct) [PMID 32296183]; SPECC1 (BioGRID) [PMID 34079125]; SPECC1L (BioGRID) [PMID 34079125]; SPICE1 (BioGRID) [PMID 34079125]; SPMIP10 (IntAct/BioGRID) [PMID 32296183]; SPMIP2 (IntAct/BioGRID) [PMID 32296183]; SPTAN1 (IntAct) [PMID 22275434]; STIM1 (BioGRID) [PMID 34079125]; STIM2 (BioGRID) [PMID 34079125]; SYBU (BioGRID) [PMID 34079125].
MAPRE3 interacts with SYNJ2 (BioGRID) [PMID 34079125]; TACC1 (BioGRID) [PMID 34079125]; TACC2 (BioGRID) [PMID 34079125]; TANC1 (BioGRID) [PMID 34079125]; TAOK2 (IntAct/BioGRID) [PMID 32296183, 34079125]; TDRD3 (BioGRID) [PMID 34079125]; TLE5 (IntAct/BioGRID) [PMID 32296183]; TMEM131 (BioGRID) [PMID 34079125]; TRAIP (IntAct/BioGRID) [PMID 32296183]; TRIM14 (IntAct/BioGRID) [PMID 32296183]; TRIM36 (BioGRID) [PMID 34079125]; TRIM67 (BioGRID) [PMID 36215168]; TRIO (BioGRID) [PMID 34079125]; TROAP (IntAct/BioGRID) [PMID 21516116, 25416956, 32296183, 33961781, 34079125]; TTBK1 (BioGRID) [PMID 33961781]; TTBK2 (BioGRID) [PMID 34079125]; TTC28 (BioGRID) [PMID 34079125]; TTF2 (BioGRID) [PMID 34079125]; TUBB2B (BioGRID) [PMID 34079125]; TUT7 (BioGRID) [PMID 34079125]; TXN2 (IntAct/BioGRID) [PMID 25416956, 32296183]; YAF2 (IntAct/BioGRID) [PMID 32296183]; ZC2HC1A (IntAct/BioGRID) [PMID 32296183, 34079125]; ZC2HC1C (IntAct/BioGRID) [PMID 32296183]; ZNF526 (IntAct/BioGRID) [PMID 32296183].
MAPRE3 interacts with ZNF547 (IntAct/BioGRID) [PMID 32296183]; ZNF598 (BioGRID) [PMID 34079125].